Organism: Homo sapiens
Source: GenCC gene-disease validity submissions

Genes (1):
- TRAF3 (TNF receptor associated factor 3): moderate (autosomal dominant, ClinGen) PMID:8934568 PMID:17723217

Disease: TRAF3 haploinsufficiency
Identifier: MONDO:0100513
